Organism: Mus musculus
Source: Gene Ontology annotations
Aspect: biological process
Evidence codes: IBA biological aspect of ancestor; IDA direct assay; IEA electronic annotation; IGI genetic interaction; IMP mutant phenotype

Genes annotated directly (12):
- Bpgm (2,3-bisphosphoglycerate mutase): acts upstream of or within, IMP PMID:32966787
- Adgrg6 (adhesion G protein-coupled receptor G6): involved in, IDA PMID:39087467
- Vps4b (vacuolar protein sorting 4B): acts upstream of or within, IMP PMID:28675177
- Lrp6 (low density lipoprotein receptor-related protein 6): acts upstream of or within, IMP PMID:25083995 | involved in, IEA
- Lrp5 (low density lipoprotein receptor-related protein 5): acts upstream of or within, IMP PMID:25083995 | involved in, IEA
- Ndp (Norrie disease (pseudoglioma) (human)): acts upstream of or within, IMP PMID:23217714; IGI with Wnt7a PMID:30478038
- Lsr (lipolysis stimulated lipoprotein receptor): involved in, IMP PMID:25753034; IBA
- Fzd4 (frizzled class receptor 4): acts upstream of or within, IMP PMID:23217714; IGI with Wnt7a PMID:30478038
- Tnfrsf1a (tumor necrosis factor receptor superfamily, member 1a): involved in, IMP PMID:17884256
- Mfsd2a (MFSD2 lysolipid transporter A, lysophospholipid): involved in, IMP PMID:24828040
- Ctnnb1 (catenin beta 1): acts upstream of or within, IMP PMID:25083995
- Wnt7a (WNT family member 7A): acts upstream of or within, IGI with Ndp PMID:30478038; IGI with Fzd4 PMID:30478038

Shown not to apply (1):
- Mfsd2a : involved in, IMP PMID:27008858

Further genes annotated to more specific terms (5):
Abcb1b Cldn3 Dmd Foxp3 Mxra8

GO term: establishment of blood-brain barrier
Establishment of the barrier between the blood and the brain. The cells in the brain are packed tightly together preventing the passage of most molecules from the blood into the brain. Only lipid soluble molecules or those that are actively transported can pass through the blood-brain barrier.
Identifier: GO:0060856
Synonyms: establishment of BBB; establishment of blood/brain barrier
Parent terms: is a cell development; part of central nervous system development
Child terms with annotated genes: establishment of endothelial blood-brain barrier (3); establishment of glial blood-brain barrier (2)
